Organism: Homo sapiens
Source: Harmonizome
Chemical-gene interactions curated from literature

## 9-oxononanoic acid
A medium-chain oxo-fatty acid that is the 9-oxo derivative of nonanoic acid. (Chemical Entities of Biological Interest Ontology, CHEBI_78700)
Genes: ACACA

## Cytidine Monophosphate
Genes: CDIPT

## 2-hydroxy-9-cis-octadecenoic acid
Genes: CCND3, CDK2, CDK4, E2F1, RB1

## aluminum phosphate
Genes: CASP1, CXCL10, IL18, IL1B, IL6, MYD88

## 2-amino-5-nitrophenol
A C-nitro compound that has formula C6H6N2O3. (Chemical Entities of Biological Interest Ontology, CHEBI_82384)
Genes: MMP9

## 6,6'-bis(2,3-dimethoxybenzoyl)-alpha,alpha-trehalose
Genes: AKT1, CTNNB1, GSK3B, MMP9, MTOR, VEGFA

## 6-chloro-5-methyl-1-((2-(2-methylpyrid-3-yloxy)pyrid-5-yl)carbamoyl)indoline
Genes: HTR2C

## 1-((3-benzyl-3-methyl-2,3-dihydro-1-benzofuran-6-yl)carbonyl)piperidine
Genes: CNR2

## potassium iodate
Genes: DIO1

## dimethyl-W84
Genes: CHRM2, CHRM5

## O(6)-benzyl-N-acetylguanosine
Genes: MGMT

## calpain inhibitor III
Genes: AHR, CAPN1, HSPA5, NEFL, SPTAN1

## ethyl octylphosphonofluoridate
Genes: ACHE, FAAH, MGLL, NCEH1, PNPLA6

## perillic acid
A cyclohexenecarboxylic acid that has formula C10H14O2. (Chemical Entities of Biological Interest Ontology, CHEBI_36999)
Genes: RHOA, RHOB

## 3,7,11-trimethyldodeca-2,6,10-trienoic acid hexadecylamide
Genes: RPE65

## juvenile hormone III
A member of the juvenile hormone family of compounds that is the methyl ester of (2E,6E)-9-[(2R)-3,3-dimethyloxiran-2-yl]-3,7-dimethylnona-2,6-dienoic acid. Juvenile hormone III is found in most insect species. (Chemical Entities of Biological Interest Ontology, CHEBI_27493)
Genes: NR1H4

## 5-p-methylphenyl-5-phenylhydantoin
Genes: NR1I2

## XLF-III-43
Genes: CCN2, FN1, TGFB1

## potassium hexachloropalladate(IV)
Genes: FBL

## 3-hydroxy-4-prenyl-5-methoxystilbene-2-carboxylic acid
Genes: GCLC, GCLM, HMOX1, NFE2L2, NQO1

## CAP18 lipopolysaccharide-binding protein
Genes: CCL2, ICAM1, IL6

## eugenol, zinc oxide dental cavity lining
Genes: IL2, PTGS2

## N4-(2,2-dimethyl-3-oxo-4H-pyrid(1,4)oxazin-6-yl)-5-fluoro-N2-(3,4,5-trimethoxyphenyl)-2,4-pyrimidinediamine
Genes: IL13

## 4-cyclohexyloxy-2-(1-(4-(4-methoxy-benzenesulfonyl)piperazin-1-yl)ethyl)quinazoline
Genes: CFTR

## 4,4'-thiobis(6-tert-butyl-3-cresol)
Genes: ESR1

## acifluorfen-methyl
Genes: AHR, AR, NR1I2

## acetylsalicylic acid lysinate
Genes: NOS1, STAT6

## N-(2-(7-(cyclohexylmethyl)-1,6-dihydro-2H-indeno(5,4-b)furan-8-yl)ethyl)acetamide
Genes: MTNR1B

## thallium(III) hydroxide
Genes: GSR

## hexadecafluoro-nonanoic acid
Any derivative of nonanoic acid carrying sixteen fluoro substituents. (Chemical Entities of Biological Interest Ontology, CHEBI_38398)
Genes: IFNG, IL4, POMC, SLC22A8


Collection: CTD Gene-Chemical Interactions
